negative regulation of immune response to tumor cell
Homo sapiens, Gene Ontology annotations

Any process that stops, prevents, or reduces the frequency, rate, or extent of an immune response to tumor cell.

Identifier: GO:0002838
Synonyms: down regulation of immune response to tumor cell; down-regulation of immune response to tumor cell; downregulation of immune response to tumor cell; negative regulation of immune response to tumour cell
Parent terms: is a negative regulation of response to tumor cell; is a regulation of immune response to tumor cell; is a negative regulation of immune response
Regulates: negatively regulates immune response to tumor cell
Child terms with annotated genes: negative regulation of T cell mediated immune response to tumor cell (8); negative regulation of natural killer cell mediated immune response to tumor cell (3)
Aspect: biological process
Evidence codes: IEA electronic annotation

Genes annotated directly (1):
- HAVCR2 (hepatitis A virus cellular receptor 2): involved in, IEA

Further genes annotated to more specific terms (10):
- AHR (aryl hydrocarbon receptor)
- CD274 (CD274 molecule)
- CEACAM1 (CEA cell adhesion molecule 1)
- IL4I1 (interleukin 4 induced 1)
- LAG3 (lymphocyte activating 3)
- MAPK3 (mitogen-activated protein kinase 3)
- PDCD1 (programmed cell death 1)
- TGFB1 (transforming growth factor beta 1)
- UFL1 (UFM1 specific ligase 1)
- USP5 (ubiquitin specific peptidase 5)
